# KIT (KIT proto-oncogene, receptor tyrosine kinase)

Organism: Homo sapiens
Source: KEA3, BioGRID 2021 library
Content: binding partners from BioGRID

Interacting proteins (96):
- ABL1 (ABL proto-oncogene 1, non-receptor tyrosine kinase)
- ABL2 (ABL proto-oncogene 2, non-receptor tyrosine kinase)
- ACTA1 (actin alpha 1, skeletal muscle)
- BCAR3 (BCAR3 adaptor protein, NSP family member)
- BCR (BCR activator of RhoGEF and GTPase)
- BLK (BLK proto-oncogene, Src family tyrosine kinase)
- BLNK (B cell linker)
- BMPR2 (bone morphogenetic protein receptor type 2)
- CBL (Cbl proto-oncogene)
- CBLB (Cbl proto-oncogene B)
- CD63 (CD63 molecule)
- CD81 (CD81 molecule)
- CD9 (CD9 molecule)
- CLTC (clathrin heavy chain)
- CRK (CRK proto-oncogene, adaptor protein)
- CRKL (CRK like proto-oncogene, adaptor protein)
- CSF1R (colony stimulating factor 1 receptor)
- CSF2RA (colony stimulating factor 2 receptor subunit alpha)
- DOK1 (docking protein 1)
- FES (FES proto-oncogene, tyrosine kinase)
- FGR (FGR proto-oncogene, Src family tyrosine kinase)
- FYN (FYN proto-oncogene, Src family tyrosine kinase)
- GRAP (GRB2 related adaptor protein)
- GRAP2 (GRB2 related adaptor protein 2)
- GRB10 (growth factor receptor bound protein 10)
- GRB2 (growth factor receptor bound protein 2)
- GRB7 (growth factor receptor bound protein 7)
- HCK (HCK proto-oncogene, Src family tyrosine kinase)
- HSH2D (hematopoietic SH2 domain containing)
- HSP90B1 (heat shock protein 90 beta family member 1)
- IL7R (interleukin 7 receptor)
- ILKAP (ILK associated serine/threonine phosphatase)
- INPP5D (inositol polyphosphate-5-phosphatase D)
- IRF3 (interferon regulatory factor 3)
- JAK2 (Janus kinase 2)
- JAK3 (Janus kinase 3)
- KHDRBS1 (KH RNA binding domain containing, signal transduction associated 1)
- KIT (KIT proto-oncogene, receptor tyrosine kinase)
- KITLG (KIT ligand)
- LCK (LCK proto-oncogene, Src family tyrosine kinase)
- LYN (LYN proto-oncogene, Src family tyrosine kinase)
- MATK (megakaryocyte-associated tyrosine kinase)
- MPDZ (multiple PDZ domain crumbs cell polarity complex component)
- NCK1 (NCK adaptor protein 1)
- NCK2 (NCK adaptor protein 2)
- PDGFRA (platelet derived growth factor receptor alpha)
- PIK3CA (phosphatidylinositol-4,5-bisphosphate 3-kinase catalytic subunit alpha)
- PIK3CG (phosphatidylinositol-4,5-bisphosphate 3-kinase catalytic subunit gamma)
- PIK3R1 (phosphoinositide-3-kinase regulatory subunit 1)
- PIK3R2 (phosphoinositide-3-kinase regulatory subunit 2)
- PIK3R3 (phosphoinositide-3-kinase regulatory subunit 3)
- PLCE1 (phospholipase C epsilon 1)
- PLCG1 (phospholipase C gamma 1)
- PLCG2 (phospholipase C gamma 2)
- PSMD14 (proteasome 26S subunit, non-ATPase 14)
- PTK6 (protein tyrosine kinase 6)
- PTPN11 (protein tyrosine phosphatase non-receptor type 11)
- PTPN20 (protein tyrosine phosphatase non-receptor type 20)
- PTPN6 (protein tyrosine phosphatase non-receptor type 6)
- PTPRO (protein tyrosine phosphatase receptor type O)
- RASA1 (RAS p21 protein activator 1)
- RPS6KB1 (ribosomal protein S6 kinase B1)
- SH2B3 (SH2B adaptor protein 3)
- SH2D1A (SH2 domain containing 1A)
- SH2D1B (SH2 domain containing 1B)
- SH2D2A (SH2 domain containing 2A)
- SH2D3C (SH2 domain containing 3C)
- SH3BP2 (SH3 domain binding protein 2)
- SH3KBP1 (SH3 domain containing kinase binding protein 1)
- SHB (SH2 domain containing adaptor protein B)
- SHC1 (SHC adaptor protein 1)
- SHC2 (SHC adaptor protein 2)
- SHC3 (SHC adaptor protein 3)
- SHC4 (SHC adaptor protein 4)
- SLA2 (Src like adaptor 2)
- SMO (smoothened, frizzled class receptor)
- SOCS1 (suppressor of cytokine signaling 1)
- SOCS2 (suppressor of cytokine signaling 2)
- SOCS3 (suppressor of cytokine signaling 3)
- SOCS5 (suppressor of cytokine signaling 5)
- SOCS6 (suppressor of cytokine signaling 6)
- SRC (SRC proto-oncogene, non-receptor tyrosine kinase)
- STAP1 (signal transducing adaptor family member 1)
- STAT1 (signal transducer and activator of transcription 1)
- STAT5B (signal transducer and activator of transcription 5B)
- STYX (serine/threonine/tyrosine interacting protein)
- SYK (spleen associated tyrosine kinase)
- TEC (tec protein tyrosine kinase)
- TNS1 (tensin 1)
- TNS2 (tensin 2)
- TNS3 (tensin 3)
- TP53 (tumor protein p53)
- TXK (TXK tyrosine kinase)
- VAV3 (vav guanine nucleotide exchange factor 3)
- YES1 (YES proto-oncogene 1, Src family tyrosine kinase)
- ZAP70 (zeta chain of T cell receptor associated protein kinase 70)
